Gene list: MP_ABNORMAL_FETAL_CARDIOMYOCYTE_PHYSIOLOGY
Species: Mus musculus
Database: MSigDB 2026.2.Mm, Mammalian Phenotype Ontology
Description: any functional anomaly of fetal and neonatal heart cells that undergo proliferation and are not yet terminally differentiated into binucleate or multinucleate cardiac myocytes
Exact source: MP:0011390

Members (59):
- Abl1 (Abl proto-oncogene 1, non-receptor tyrosine kinase)
- Actc1 (actin, alpha, cardiac muscle 1)
- Actn2 (actinin alpha 2)
- Adam17 (a disintegrin and metallopeptidase domain 17)
- Arid2 (AT-rich interaction domain 2)
- Bmp10 (bone morphogenetic protein 10)
- Cacna1c (calcium channel, voltage-dependent, L type, alpha 1C subunit)
- Calcrl (calcitonin receptor-like)
- Casp8 (caspase 8)
- Casz1 (castor zinc finger 1)
- Cdkn1b (cyclin dependent kinase inhibitor 1B)
- Chd4 (chromodomain helicase DNA binding protein 4)
- Chd7 (chromodomain helicase DNA binding protein 7)
- Cxadr (coxsackie virus and adenovirus receptor)
- Erp44 (endoplasmic reticulum protein 44)
- Fam120b (family with sequence similarity 120, member B)
- Fendrr (Foxf1 adjacent non-coding developmental regulatory RNA)
- Fgf16 (fibroblast growth factor 16)
- Fgf9 (fibroblast growth factor 9)
- Foxm1 (forkhead box M1)
- Gas2l3 (growth arrest-specific 2 like 3)
- Gata4 (GATA binding protein 4)
- Gbe1 (1,4-alpha-glucan branching enzyme 1)
- Gng5 (G protein subunit gamma 5)
- Gys1 (glycogen synthase 1, muscle)
- Hdac2 (histone deacetylase 2)
- Hexim1 (hexamethylene bis-acetamide inducible 1)
- Hopx (HOP homeobox)
- Hspb7 (heat shock protein family B (small) member 7)
- Htr2b (5-hydroxytryptamine (serotonin) receptor 2B)
- Igf2 (insulin-like growth factor 2)
- Jarid2 (jumonji and AT-rich interaction domain containing 2)
- Kras (Kras proto-oncogene, GTPase)
- Mapk11 (mitogen-activated protein kinase 11)
- Mycn (Mycn proto-oncogene, bHLH transcription factor)
- Myh10 (myosin, heavy polypeptide 10, non-muscle)
- Naca (nascent polypeptide-associated complex alpha polypeptide)
- Ncoa6 (nuclear receptor coactivator 6)
- Nfat5 (nuclear factor of activated T cells 5)
- Nos3 (nitric oxide synthase 3, endothelial cell)
- Pacsin2 (protein kinase C and casein kinase substrate in neurons 2)
- Pacsin3 (protein kinase C and casein kinase substrate in neurons 3)
- Ppp2r5c (protein phosphatase 2, regulatory subunit B', gamma)
- Rbp4 (retinol binding protein 4, plasma)
- Rbpj (recombination signal binding protein for immunoglobulin kappa J region)
- Ryr2 (ryanodine receptor 2, cardiac)
- Shroom3 (shroom family member 3)
- Slc39a8 (solute carrier family 39 (metal ion transporter), member 8)
- Slc8a1 (solute carrier family 8 (sodium/calcium exchanger), member 1)
- Smarcd3 (SWI/SNF related BAF chromatin remodeling complex subunit D3)
- Sos1 (SOS Ras/Rac guanine nucleotide exchange factor 1)
- Sptbn1 (spectrin beta, non-erythrocytic 1)
- Srsf5 (serine and arginine-rich splicing factor 5)
- Tbx20 (T-box 20)
- Terc (telomerase RNA component)
- Tgfbr3 (transforming growth factor, beta receptor III)
- Trim29 (tripartite motif-containing 29)
- Txnrd2 (thioredoxin reductase 2)
- Ywhae (tyrosine 3-monooxygenase/tryptophan 5-monooxygenase activation protein, epsilon polypeptide)
